CASP3
Homo sapiens, Harmonizome dataset Pathway Commons Protein-Protein Interactions

caspase 3, apoptosis-related cysteine peptidase. This gene encodes a protein which is a member of the cysteine-aspartic acid protease (caspase) family. Sequential activation of caspases plays a central role in the execution-phase of cell apoptosis. Caspases exist as inactive proenzymes which undergo proteolytic processing at conserved aspartic residues to produce two subunits, large and small, that dimerize to form the active enzyme. This protein cleaves and activates caspases 6, 7 and 9, and the protein itself is processed by caspases 8, 9 and 10. It is the predominant caspase involved in the cleavage of amyloid-beta 4A precursor protein, which is associated with neuronal death in Alzheimer's disease. Alternative splicing of this gene results in two transcript variants that encode the same protein. [provided by RefSeq, Jul 2008] (NCBI Entrez Gene Database, 836)

Link: http://www.ncbi.nlm.nih.gov/gene/836
Set type: interacting protein
Association: protein-protein associations from low-throughput or high-throughput protein-protein interaction data
Measurement: association by data aggregation

Genes (440):
ACACA, ACIN1, ACSL4, ACSS2, ACTA1, ACTA2, ACTB, ACTG1, ACTN1, ADD1, AGR2, AIFM1, AIMP1, AKAP8, AKT1, AKT2, AKT3, ALYREF, ANPEP, ANXA11, ANXA2, ANXA7, AP1B1, AP3S1, APAF1,
APC, APP, APPL1, AR, ARCN1, ARF1, ARFGEF2, ARHGAP1, ARHGDIA, ARHGDIB, ARRB1, ASAH1, ATN1, ATP6V1B2, ATP6V1H, ATXN3, BABAM2, BAD, BAG6, BAX, BCAP31, BCAR1, BCL2, BCL2L11, BEX3,
BID, BIRC2, BIRC3, BIRC5, BIRC6, BIRC7, BLM, BMX, BPNT1, BRCA1, BTRC, BZW1, BZW2, C11orf58, CAD, CALB1, CAND1, CAPG, CAPZA1, CAPZA2, CAPZB, CASP1, CASP10, CASP2, CASP4,
CASP6, CASP7, CASP8, CASP9, CAST, CBS, CCDC22, CD9, CDC27, CDC42, CDH1, CDK11A, CDK11B, CDK2, CDKN1A, CES2, CFL1, CFLAR, CLTA, CLTC, CLTCL1, COASY, COG1, COG4, COG6,
COPA, COPB1, COPB2, COPG1, COPG2, COPS2, COPS3, COPS4, COPS5, COPS6, COPS7A, COPS7B, COPS8, COPZ1, CRYAB, CSE1L, CTNNB1, CTTN, CUL2, CUL3, CUL4A, CYCS, CYFIP1, DBNL, DCC,
DCTN1, DCTN2, DEDD, DFFA, DFFB, DNAAF5, DNM2, DRG1, DSG1, DSG2, DSG3, DSTN, DTYMK, DYNC1H1, ECPAS, EFHD2, EHD1, EIF2AK2, EIF2S1, EIF3J, EIF4B, EIF4G2, ELAVL1, ELMO1, ENO1,
EPB41L2, ESYT1, EXOC4, EZR, FADD, FANCD2, FANCI, FASN, FBXW11, FIG4, FLNA, FLNB, FLNC, FNTA, FNTB, FUBP1, FUS, FYN, G6PD, GAPDH, GAS2, GATA1, GDI1, GLMN, GLRX,
GMNN, GNE, GOLGA3, GORASP1, GPA33, GPN1, GRIPAP1, GSN, GZMB, HCLS1, HEY2, HIP1, HMGB1, HNRNPA0, HNRNPU, HSPB1, HSPD1, HSPE1, HTT, HUWE1, IL16, IL18, ILF3, IPO4, IPO5,
IQGAP1, IQGAP2, IQGAP3, KARS1, KCNIP3, KIF5B, KLC4, KNTC1, KPNB1, KRT18, LAP3, LASP1, LDHA, LGALS4, LIMK1, LMNA, LMNB1, LMNB2, LPAR1, LPAR3, LTN1, LYN, MAP3K1, MAP3K14, MAP4K1,
MAP7, MAPK14, MAPK3, MAPK8, MAPK8IP3, MAPK9, MAPT, MCL1, MDC1, MDM2, MDM4, MEF2A, MET, MINPP1, MLH1, MROH1, MSN, MVB12A, MX1, MYH11, MYH14, MYH9, MYL12B, MYL3, MYL6,
MYL6B, MYO1B, MYO1C, MYO1E, MYO1F, MYO6, NADSYN1, NAP1L1, NCKAP1, NDUFS1, NEDD4, NEO1, NFATC2, NFE2L2, NGF, NGFR, NMT2, NPM1, NTPCR, NUCB2, NUMA1, OLA1, OSBP, OXSR1, PAICS,
PAK2, PANX1, PARG, PARP1, PARP2, PARP3, PARP4, PCBP1, PCNA, PDCD6, PDE10A, PDE5A, PDIA3, PDXK, PFKFB2, PFKL, PFKM, PFKP, PHGDH, PICALM, PIP4K2C, PIP5K1A, PKM, PKN1, PKN2,
PLA2G4A, PLA2G4B, PLCD3, PLEK2, PLEKHO1, PLIN3, PLS1, PPIA, PPIB, PPP2R1A, PPP3CA, PRDX1, PRKCA, PRKCD, PRKCQ, PRKCZ, PRKDC, PRPS2, PSEN1, PSEN2, PSIP1, PSME3, PTBP1, PTER, PTGES3,
PTK2, PTMA, PXN, PYGB, RAB10, RAB11A, RAB11B, RAB5B, RAB5C, RAB7A, RABEP1, RAC1, RAC2, RACK1, RAD51, RAN, RASA1, RB1, RBX1, RCC2, RET, RFC1, RNF2, ROCK1, RSU1,
SARS2, SAV1, SCIN, SCP2, SDC1, SDC2, SDC3, SDC4, SEC23A, SEPTIN2, SEPTIN7, SEPTIN9, SERBP1, SERPINB1, SERPINB6, SET, SGTA, SLK, SMG1, SNX2, SOCS5, SP1, SPP1, SPTAN1, SPTBN1,
SREBF1, SREBF2, SRF, SRP14, SRP68, SRP72, ST13P4, STARD10, STAT1, STAT3, STK24, STK3, STK4, STRN3, SUPT16H, SYF2, TAGLN2, TALDO1, TARDBP, TFAP2A, TGM2, THAP11, TKFC, TLN1, TMPO,
TNFSF10, TNPO1, TNS4, TOP1, TP53I3, TPM3, TPT1, TRAF1, TRAF3, TRIM28, TTC39B, TXN, U2AF2, UBA1, UBC, UBE2O, UBE4B, UBQLN1, UBXN1, UNC45A, UNC5A, UNC5B, USO1, VAC14, VAV1,
VIM, VPS35, VSNL1, WDR11, WEE1, WNK3, XIAP, XPO1, XPO5, XPO7, XPOT, YWHAE, YWHAG, ZBTB16, ZW10
